Organism: Homo sapiens
Source: Probes & Drugs

Targets (6):
- CASP7 (caspase 7): biochemical pActivity 5.4
- CASP1 (caspase 1): biochemical pActivity 5.4
- HPGD (15-hydroxyprostaglandin dehydrogenase): biochemical pActivity 4.75
- KDM4E (lysine demethylase 4E): biochemical pActivity 6.05
- HSD17B10 (hydroxysteroid 17-beta dehydrogenase 10): biochemical pActivity 4.8
- ALDH1A1 (aldehyde dehydrogenase 1 family member A1): biochemical pActivity 6.15

Compound: PD230883
